danazol
Homo sapiens, DSigDB

Evidence: PubChem bioassay activity

Targets (9):
- TAAR1 (trace amine associated receptor 1)
- CACNA1H (calcium voltage-gated channel subunit alpha1 H)
- AR (androgen receptor): Potency 0.0097 uM; Ratio Potency (uM) 0.0160903 uM; Potency 0.0347 uM; Potency 0.075 uM
- CYP19A1 (cytochrome P450 family 19 subfamily A member 1)
- ABCB1 (ATP binding cassette subfamily B member 1)
- NR3C1 (nuclear receptor subfamily 3 group C member 1): Potency 5.3538 uM
- ESR1 (estrogen receptor 1): Potency 0.6682 uM; Potency 0.9689 uM; Potency 3.1623 uM; Potency 3.378 uM
- MYC (MYC proto-oncogene, bHLH transcription factor)
- HSPB1 (heat shock protein family B (small) member 1): Ratio Potency (uM) 59.3239 uM
